# cellular response to interleukin-7

Organism: Xenopus tropicalis
Source: Gene Ontology annotations
Aspect: biological process
Evidence codes: IEA electronic annotation

Any process that results in a change in state or activity of a cell (in terms of movement, secretion, enzyme production, gene expression, etc.) as a result of an interleukin-7 stimulus.

Genes annotated directly (1):
- jak1 (Janus kinase 1 (a protein tyrosine kinase)): acts upstream of or within, IEA

Further genes annotated to more specific terms (1):
- il7r (interleukin 7 receptor)

Identifier: GO:0098761
Synonyms: cellular response to IL-7
Parent terms: is a cellular response to cytokine stimulus; is a response to interleukin-7
Child terms with annotated genes: interleukin-7-mediated signaling pathway (1)
